Organism: Mus musculus
Source: miEAA, NPInter mature

microRNAs (29):
- mmu-miR-93-5p
- mmu-miR-135b-5p
- mmu-miR-500-3p
- mmu-miR-302d-3p
- mmu-miR-98-5p
- mmu-miR-302b-3p
- mmu-miR-291a-3p
- mmu-miR-501-3p
- mmu-miR-181b-5p
- mmu-miR-6383
- mmu-miR-136-5p
- mmu-miR-294-3p
- mmu-miR-433-3p
- mmu-miR-497a-5p
- mmu-miR-6539
- mmu-miR-362-5p
- mmu-miR-181d-5p
- mmu-miR-181c-5p
- mmu-miR-32-5p
- mmu-miR-142a-3p
- mmu-miR-342-3p
- mmu-miR-128-3p
- mmu-miR-367-3p
- mmu-miR-135a-5p
- mmu-miR-682
- mmu-miR-329-3p
- mmu-miR-802-5p
- mmu-miR-181a-5p
- mmu-miR-488-3p

microRNA set: NONMMUG037820
